response to L-arginine
Bos taurus, Gene Ontology annotations

Any process that results in a change in state or activity of a cell or an organism (in terms of movement, secretion, enzyme production, gene expression, etc.) as a result of a L-arginine stimulus.

Identifier: GO:1903576
Parent terms: is a response to amino acid; is a response to nitrogen compound; is a response to oxygen-containing compound
Child terms with annotated genes: cellular response to L-arginine (2)
Aspect: biological process
Evidence codes: IDA direct assay

Genes annotated directly (3):
- GH1 (growth hormone 1): involved in, IDA (happens during female pregnancy) PMID:6394628
- INS (insulin): involved in, IDA (happens during female pregnancy) PMID:6394628
- PRL (prolactin): involved in, IDA (happens during female pregnancy) PMID:6394628

Further genes annotated to more specific terms (2):
- CASTOR2 (cytosolic arginine sensor for mTORC1 subunit 2)
- CASTOR1 (cytosolic arginine sensor for mTORC1 subunit 1)
